# negative regulation of cellular response to growth factor stimulus

Organism: Mus musculus
Source: Gene Ontology annotations
Aspect: biological process
Evidence codes: IEA electronic annotation; ISO sequence orthology

Any process that decreases the rate, frequency, or extent of a change in state or activity of a cell (in terms of movement, secretion, enzyme production, gene expression, etc.) as a result of a growth factor stimulus.

Genes annotated directly (2):
- Cask (calcium/calmodulin dependent serine protein kinase): involved in, IEA; ISO
- Slit2 (slit guidance ligand 2): involved in, IEA; ISO

Further genes annotated to more specific terms (107):
Abl1, Adamts12, Adgra2, Agt, Agtr2, Angpt1, Apln, Atp2b4, Bambi, Bmp4, Bmper, Cadm4, Cav1, Cd59a, Cer1, Cflar, Chrd, Chrdl1, Chrdl2, Cnmd, Creb3l1, Crim1, Ctdspl2, Cxcl13, Dab2ip,
Dand5, Dcn, Dkk1, Dlx1, Emilin1, Epn2, Erfe, Fbn1, Fgfrl1, Fstl3, Fzd1, Gdf3, Gpc1, Gpr155, Grem1, Grem2, Hgs, Hhex, Hipk2, Hjv, Hrg, Htra1, Htra3, Il12a, Il12b,
Il4, Lemd3, Lrp2, Mir675, Mmrn2, Mtmr4, Nanog, Nbl1, Nedd4, Ngfr, Nog, Notch1, Nr2f2, Pdcd6, Pik3cb, Pparg, Ppm1a, Prdm14, Prmt1, Ptpn1, Ptprf, Rbpms2, Sema6a, Sfrp1, Sfrp2,
Shisa2, Ski, Skil, Skor1, Skor2, Smad6, Smad7, Smurf1, Smurf2, Sorl1, Sost, Sostdc1, Spart, Spry1, Spry2, Spry3, Spry4, Sulf1, Sulf2, Tcf7l2, Thbs1, Tmem53, Tmprss6, Tnfaip6, Tob1,
Trim33, Twsg1, Vwc2, Vwc2l, Wnt1, Wnt4, Wnt5a

Identifier: GO:0090288
Parent terms: is a negative regulation of response to stimulus; is a regulation of cellular response to growth factor stimulus
Regulates: negatively regulates cellular response to growth factor stimulus
Child terms with annotated genes: negative regulation of BMP signaling pathway (63); negative regulation of vascular endothelial growth factor receptor signaling pathway (12); negative regulation of fibroblast growth factor receptor signaling pathway (17); negative regulation of neurotrophin TRK receptor signaling pathway (5); negative regulation of cellular response to vascular endothelial growth factor stimulus (15); negative regulation of cellular response to transforming growth factor beta stimulus (4); negative regulation of cell chemotaxis to fibroblast growth factor (1); negative regulation of cellular response to hepatocyte growth factor stimulus (1)
